# NR1D2 (nuclear receptor subfamily 1 group D member 2)

Organism: Homo sapiens
Source: ChEA3 tissue library, lymphatic
Content: genes co-expressed with the factor in samples of this tissue

Co-expressed genes (300):
UBR3, ZDHHC17, FBXL3, HBP1, KLHL3, ZMYND11, NR3C2, RYK, SGK3, DDX3X, DDHD2, SOCS5, PARD6G, TGFA, NUDT4, PJA2, MPP7, GALNT15, ZNF25, TMEM245, STOX2, DENND11, CFL2, DNAJC5G, CSGALNACT1,
ZNF204P, FHIP2A, TEF, PTCHD3, RASSF9, LYPD6, KIDINS220, TMEM252, EXOC1, FOXP2, PDGFD, HTR7P1, CYP4X1, GDF3, NAP1L3, DCUN1D4, MID2, UBL3, RAMP3, NPHP3, FCHO2, TRIM23, CAPN7, ARHGEF37, PLA2G4A,
RP11-312A15.3, RAPGEF2, HERC2P9, PDGFC, PROX1, MBNL2, GUCY1A1, PIK3CA, LRIG3, APOD, RP11-419L20.2, KLHDC2, TRIM54, PDE1A, UFSP2, USP53, WWP1, KLF11, STK38L, BMI1, ACKR4, SELP, CEP112, GPRASP2, SEC22C,
GLRB, EIF4E3, RP11-589C21.2, SLMAP, HECA, SGCE, RP11-162P23.2, VEGFD, NAA30, USP25, NUAK1, RAPGEF4, ART4, FEZ2, FHL5, HABP4, WASF3, EMCN, NEK7, SAMD8, WSB1, OSBPL1A, NAALAD2, ACE, KCNAB1,
FAM171B, CPED1, MSRB3, CNTNAP3B, FOXO1, TEK, ARMCX1, SMCO3, MMP27, MTMR12, LDB2, DOCK9, SNTB2, GRAMD4P8, ST8SIA6, TMOD2, ATG14, TMX4, TBC1D12, HOXA10-HOXA9, ZFPM2, ENTREP1, GJA4, RUNX1T1, MAP3K4,
NFKBIZ, CRTAP, BMPR2, RBM44, TLL1, FMOD, PGM5, AKT3, TMEM204, RASSF10, SGK1, ADGRL3, PCYOX1, BBS2, CCDC149, RGS7BP, HAS3, CRBN, CNRIP1, RP11-693N9.2, PLN, SERINC1, CHMP3, ZFAND1, TBC1D15,
HOXD9, LEPR, PKHD1L1, PRXL2C, IL33, NUDT4B, NUDT4P2, CPQ, ZNF354C, CCDC102B, RPL9P31, PLCXD3, SCUBE3, FZD6, TMEM181, NIPAL2, AC003682.17, PCGF5, ARRDC3, CHSY1, CAMK2G, NRN1, TRPC1, MAN1A1, HERC2P2,
LRCH2, MRGPRX2, GPD1L, RNF180, THRA, KLHL4, TULP2, CDK17, CXCL2, MEGF6, PRKAA2, RERG, PHLDB2, SYNM, ZYG11B, EPC2, DHX40, PELI2, RP11-290L7.3, SLC41A3, LHFPL6, PIK3R1, ATP11C, GPRASP1, GPIHBP1,
ADD3, PIEZO1, GOLGA6L4, SIRT1, DCAF12L2, TMEM50B, GJC2, CLIC2, TCEAL1, ANGPTL1, TRIQK, PARD3B, OSR2, SBDSP1, DNAJC18, KANK3, PURB, HECTD1, PLA1A, BCL6B, CEP68, HOXD8, LYSMD3, CEP120, MAN1C1,
SH3BGRL2, CREBL2, MAP3K3, FBXO3, OGN, ZNF181, TNFRSF11A, LRRC70, THAP12, NXPH3, MPDZ, BLZF2P, NFE2L2, EIF2A, SMAD9, ITGA8, HERC2P3, TNKS2, KCTD20, SNCAIP, SPAG9, CTSK, ZCCHC14, COLEC12, CCN5,
FERMT2, ESYT2, ABCA10, TMEM47, MAF, RAMP2, ANXA1, METRNL, ECSCR, ARHGAP12, SNTA1, PAM, MXRA7, MFAP4, CTSO, ID3, RAB9B, GIMAP8, CNST, SEL1L, NTSR2, HNRNPA3P12, SBDS, PTGS2, CH17-140K24.8,
ZBTB38, MRC1, CYTH3, RNF38, GPR155, TSPAN5, GOLGA6L5P, UFL1, PIN1P1, HIPK3, NFIA, MYZAP, TFF3, ZNF521, SLC22A23, OR1C1, HGSNAT, HCRTR1, ULK2, KLF9, YPEL2, RIPPLY2, C1orf21, TMEM117, S1PR1
